Organism: Homo sapiens
Source: Enrichr library Virus-Host PPI P-HIPSTer 2020
Set type: human proteins that interact, or are predicted to interact, with a virus or viral protein
Resource: http://phipster.org/

Genes (43):
- ARHGEF4 (Rho guanine nucleotide exchange factor 4)
- ATM (ATM serine/threonine kinase)
- BAG3 (BAG cochaperone 3)
- BRCA1 (BRCA1 DNA repair associated)
- BRD4 (bromodomain containing 4)
- CD8A (CD8 subunit alpha)
- CDK2 (cyclin dependent kinase 2)
- CSNK2A1 (casein kinase 2 alpha 1)
- CTNNB1 (catenin beta 1)
- DIAPH1 (diaphanous related formin 1)
- ELAVL1 (ELAV like RNA binding protein 1)
- ENAH (ENAH actin regulator)
- EVL (Enah/Vasp-like)
- EZR (ezrin)
- FASLG (Fas ligand)
- FMNL1 (formin like 1)
- FN1 (fibronectin 1)
- GRB2 (growth factor receptor bound protein 2)
- GSK3B (glycogen synthase kinase 3 beta)
- HSP90AA1 (heat shock protein 90 alpha family class A member 1)
- LILRB1 (leukocyte immunoglobulin like receptor B1)
- LRRK2 (leucine rich repeat kinase 2)
- PFAS (phosphoribosylformylglycinamidine synthase)
- RAD23B (RAD23 nucleotide excision repair protein B)
- SFN (stratifin)
- SIRT1 (sirtuin 1)
- SRC (SRC proto-oncogene, non-receptor tyrosine kinase)
- SRPK2 (SRSF protein kinase 2)
- STAT1 (signal transducer and activator of transcription 1)
- STAT3 (signal transducer and activator of transcription 3)
- TARS1 (threonyl-tRNA synthetase 1)
- TERF1 (telomeric repeat binding factor 1)
- TERF2 (telomeric repeat binding factor 2)
- VARS1 (valyl-tRNA synthetase 1)
- VCAM1 (vascular cell adhesion molecule 1)
- WASF1 (WASP family member 1)
- YLPM1 (YLP motif containing 1)
- YWHAB (tyrosine 3-monooxygenase/tryptophan 5-monooxygenase activation protein beta)
- YWHAE (tyrosine 3-monooxygenase/tryptophan 5-monooxygenase activation protein epsilon)
- YWHAG (tyrosine 3-monooxygenase/tryptophan 5-monooxygenase activation protein gamma)
- YWHAH (tyrosine 3-monooxygenase/tryptophan 5-monooxygenase activation protein eta)
- YWHAQ (tyrosine 3-monooxygenase/tryptophan 5-monooxygenase activation protein theta)
- YWHAZ (tyrosine 3-monooxygenase/tryptophan 5-monooxygenase activation protein zeta)

Gene set: Human papillomavirus 154 E2
